# production of mirnas involved in gene silencing by mirna

Organism: Homo sapiens
Source: Harmonizome dataset GO Biological Process Annotations
Set type: biological process
Association: gene-biological process associations from curated gene annotations
Measurement: association by literature curation

Cleavage of stem-loop RNA precursors into microRNAs (miRNAs), a class of small RNAs that primarily silence genes by blocking the translation of mRNA transcripts into protein. (Gene Ontology, GO_0035196)

Genes (9):
DICER1, PRKRA, AGO3, AGO1, AGO4, TARBP2, AGO2, SNIP1, RBM3

Link: http://amigo.geneontology.org/amigo/term/GO:0035196
